# GALP

Organism: Homo sapiens
Source: miEAA, miRTarBase mature

microRNAs (9):
hsa-miR-136-5p, hsa-miR-4768-5p, hsa-miR-494-3p, hsa-miR-6071, hsa-miR-6828-3p, hsa-miR-6833-3p, hsa-miR-6845-3p, hsa-miR-6873-3p, hsa-miR-767-3p
